Gene set: Prion Diseases
Species: Homo sapiens
Database: Enrichr library PhenGenI Association 2021
Set type: genes mapped to variants associated with a trait
Resource: https://www.ncbi.nlm.nih.gov/gap/phegeni

Genes (39):
ABCA1, ADAMTS14, AGK, AMOTL1, ANK3, ARGFXP1, ATRIP, COL4A1, CPEB4, CYP2T3P, FBXO15, FLRT3, GALNT18, HCG26, LINC00648, LINC03040, MACROD2, MAPKAPK5P1, MFHAS1, MIR100HG, MIR548AV, PABPC1P10, PARM1, PIWIL4, PLCH1-AS1,
POP1, PRNP, RCHY1, RIDA, RNA5SP326, RPL18P1, RPL29P16, RPL36P16, SEMA3A, SLC44A1, SNCAIP-AS3, SORL1, TBATA, ZBTB38
